# FLII

Organism: Homo sapiens
Source: miEAA, NPInter mature

microRNAs (2):
hsa-miR-96-5p, hsa-miR-331-3p
